Gene list: TG(18:2(9Z,12Z)/18:3(9Z,12Z,15Z)/22:4(7Z,10Z,13Z,16Z))
Species: Homo sapiens
Database: Harmonizome dataset HMDB Metabolites of Enzymes
Link: http://www.hmdb.ca/metabolites/HMDB52747
Set type: metabolite
Association: protein-metabolite associations by manual literature curation
Measurement: association by literature curation

Genes (34):
- APOA1 (apolipoprotein A1)
- APOA4 (apolipoprotein A4)
- APOA5 (apolipoprotein A5)
- APOB (apolipoprotein B)
- APOC3 (apolipoprotein C3)
- APOE (apolipoprotein E)
- CD36 (CD36 molecule (CD36 blood group))
- CEL (carboxyl ester lipase)
- CES1 (carboxylesterase 1)
- CETP (cholesteryl ester transfer protein)
- CPT1A (carnitine palmitoyltransferase 1A)
- CPT1B (carnitine palmitoyltransferase 1B)
- CPT2 (carnitine palmitoyltransferase 2)
- DGAT1 (diacylglycerol O-acyltransferase 1)
- DGAT2 (diacylglycerol O-acyltransferase 2)
- LIPA (lipase A, lysosomal acid type)
- LIPC (lipase C, hepatic type)
- LIPE (lipase E, hormone sensitive type)
- LIPF (lipase F, gastric type)
- LIPG (lipase G, endothelial type)
- LPL (lipoprotein lipase)
- MGLL (monoglyceride lipase)
- MOGAT1 (monoacylglycerol O-acyltransferase 1)
- MOGAT2 (monoacylglycerol O-acyltransferase 2)
- MOGAT3 (monoacylglycerol O-acyltransferase 3)
- MTTP (microsomal triglyceride transfer protein)
- P4HB (prolyl 4-hydroxylase subunit beta)
- PLB1 (phospholipase B1)
- PNLIP (pancreatic lipase)
- PNLIPRP1 (pancreatic lipase related protein 1)
- PNLIPRP2 (pancreatic lipase related protein 2 (gene/pseudogene))
- PNPLA3 (patatin like domain 3, 1-acylglycerol-3-phosphate O-acyltransferase)
- PNPLA4 (patatin like domain 4, phospholipase and triacylglycerol lipase)
- SLC27A1 (solute carrier family 27 member 1)
